# Kdm2b (lysine (K)-specific demethylase 2B) (part 2 of 4)

Organism: Mus musculus
Source: TFLink, small- and large-scale evidence

Targets, continued:
Dynll2, Dynlrb1, Dynlrb2, Dynlt1, Dynlt2b, Dyrk1a, Dyrk1b, Dyrk2, Dyrk3, Dyrk4, Dysf, Dzank1, Dzip1l, Dzip3, E030030I06Rik, E130114P18Rik, E2f1, E2f2, E2f3, E2f5, E2f6, E2f7, E2f8, E4f1, Eaf1,
Eaf2, Eapp, Ears2, Ebag9, Ebf1, Ebf2, Ebf3, Ebf4, Ebna1bp2, Ecd, Ece1, Ece2, Ecel1, Ech1, Echdc1, Echdc2, Echs1, Eci1, Eci2, Eci3, Ecpas, Ecrg4, Ect2, Ect2l, Eda,
Edar, Edaradd, Edc4, Edem1, Edem2, Edem3, Edf1, Edil3, Edn3, Edrf1, Eed, Eef1a1, Eef1a2, Eef1akmt1, Eef1akmt2, Eef1akmt3, Eef1akmt4, Eef1b2, Eef1d, Eef2, Eef2k, Eef2kmt, Eefsec, Eeig1, Eeig2,
Eepd1, Efcab11, Efcab14, Efcab3, Efcab6, Efcab7, Efcab9, Efcc1, Efemp1, Efemp2, Efhc1, Efhd2, Efl1, Efna1, Efna2, Efna3, Efna4, Efna5, Efnb1, Efnb2, Efnb3, Efr3a, Efr3b, Eftud2, Egf,
Egfem1, Egfl6, Egfl8, Egflam, Egfr, Egln1, Egln2, Egr1, Egr2, Egr3, Egr4, Ehbp1, Ehbp1l1, Ehd1, Ehd2, Ehd3, Ehd4, Ehhadh, Ehmt1, Ehmt2, Ei24, Eid1, Eid2, Eif1, Eif1a,
Eif1ad, Eif1ax, Eif1b, Eif2a, Eif2ak1, Eif2ak2, Eif2ak3, Eif2ak4, Eif2b1, Eif2b2, Eif2b3, Eif2b4, Eif2b5, Eif2d, Eif2s1, Eif2s2, Eif2s3x, Eif3a, Eif3b, Eif3d, Eif3e, Eif3f, Eif3g, Eif3i, Eif3j1,
Eif3j2, Eif3k, Eif3l, Eif3m, Eif4a1, Eif4a2, Eif4a3, Eif4a3l1, Eif4b, Eif4e, Eif4e2, Eif4ebp1, Eif4ebp2, Eif4enif1, Eif4g1, Eif4g2, Eif4g3, Eif4h, Eif5, Eif5a, Eif5a2, Eif5b, Eif6, Elac1, Elac2,
Elapor1, Elapor2, Elavl1, Elavl2, Elavl4, Elf1, Elf2, Elf3, Elf4, Elfn1, Elfn2, Elk1, Elk3, Elk4, Ell, Ell3, Elmo1, Elmo2, Elmo3, Elmod1, Elmod2, Elmod3, Eln, Eloa, Elob,
Elobl, Eloc, Elovl2, Elovl3, Elovl4, Elovl6, Elovl7, Elp1, Elp2, Elp3, Elp4, Elp5, Elp6, Emb, Emc1, Emc10, Emc3, Emc4, Emc6, Emc7, Emc8, Emc9, Emcn, Emd, Eme1,
Eme2, Emg1, Emid1, Emilin2, Emilin3, Eml2, Eml3, Eml4, Eml6, Emp1, Emx1, Emx2, En1, Enah, Enc1, Endog, Endov, Engase, Enho, Enkd1, Enkur, Eno1, Eno2, Eno3, Eno4,
Enoph1, Enox1, Enox2, Enpp1, Enpp2, Enpp4, Enpp5, Enpp6, Entpd1, Entpd2, Entpd3, Entpd5, Entpd6, Entpd7, Entr1, Entrep1, Entrep2, Entrep3, Eny2, Eogt, Eomes, Ep300, Ep400, Epas1, Epb41,
Epb41l1, Epb41l3, Epb41l4a, Epb41l4b, Epb41l5, Epb42, Epc1, Epc2, Epcam, Epdr1, Epg5, Epha10, Epha2, Epha3, Epha4, Epha5, Epha6, Epha7, Ephb1, Ephb2, Ephb4, Ephb6, Ephx1, Ephx2, Ephx4,
Epm2a, Epm2aip1, Epn1, Epn2, Epn3, Epo, Epop, Epor, Eprs1, Eps15, Eps15l1, Eps8, Eps8l1, Eps8l2, Eral1, Erap1, Erbb2, Erbb3, Erbb4, Erbin, Erc1, Erc2, Ercc1, Ercc2, Ercc3,
Ercc4, Ercc5, Ercc6, Ercc6l, Ercc6l2, Ercc8, Ereg, Erfe, Erg, Erg28, Ergic1, Ergic2, Ergic3, Erh, Eri1, Eri2, Eri3, Erich1, Erich2, Erich6, Erlec1, Erlin1, Erlin2, Ermp1, Ern1,
Ero1a, Ero1b, Erp29, Erp44, Errfi1, Esam, Esco1, Esco2, Esf1, Espl1, Espn, Esr1, Esr2, Esrp1, Esrp2, Esrra, Esrrb, Esrrg, Ess2, Esx1, Esyt2, Etaa1, Etf1, Etfa, Etfb,
Etfbkmt, Etfdh, Ethe1, Etl4, Etnk1, Etnppl, Ets1, Ets2, Etv1, Etv2, Etv3, Etv4, Etv5, Etv6, Eva1a, Eva1b, Eva1c, Evc, Evc2, Evi5, Evi5l, Evl, Evpl, Ewsr1, Exd1,
Exo1, Exo5, Exoc1l, Exoc2, Exoc3, Exoc3l2, Exoc5, Exoc6, Exoc6b, Exoc7, Exoc8, Exog, Exosc1, Exosc10, Exosc2, Exosc3, Exosc4, Exosc5, Exosc7, Exosc8, Exosc9, Exph5, Ext1, Ext2, Extl1,
Extl2, Extl3, Eya1, Eya2, Eya3, Eya4, Ezh1, Ezh2, Ezr, F11r, F2r, F2rl1, F3, F5, F8a, F930015N05Rik, Fa2h, Faah, Faap100, Faap20, Faap24, Fabp3, Fabp5, Fabp9, Fads1,
Fads2, Fads3, Fads6, Faf1, Fah, Fahd1, Fahd2a, Faim, Faiml, Fam107b, Fam110a, Fam110b, Fam110c, Fam114a1, Fam114a2, Fam117b, Fam120a, Fam120b, Fam120c, Fam124a, Fam131a, Fam131b, Fam131c, Fam133b, Fam135a,
Fam135b, Fam13a, Fam13b, Fam13c, Fam149b, Fam161a, Fam161b, Fam162a, Fam162b, Fam163a, Fam163b, Fam167a, Fam168b, Fam169a, Fam171a1, Fam171a2, Fam171b, Fam174a, Fam174b, Fam174c, Fam184a, Fam186a, Fam187b, Fam193a, Fam193b,
Fam199x, Fam204a, Fam20a, Fam20b, Fam20c, Fam216a, Fam217a, Fam217b, Fam219b, Fam220a, Fam221a, Fam221b, Fam222a, Fam222b, Fam227a, Fam227b, Fam229a, Fam229b, Fam234a, Fam234b, Fam236e, Fam241a, Fam241b, Fam3a, Fam3b,
Fam3c, Fam43a, Fam50a, Fam53a, Fam53b, Fam53c, Fam72a, Fam76a, Fam76b, Fam78a, Fam78b, Fam81a, Fam89a, Fam89b, Fam8a1, Fam90a1b, Fam91a1, Fam98a, Fam98b, Fam98c, Fan1, Fanca, Fancb, Fancc, Fancd2,
Fancd2os, Fance, Fancg, Fancl, Fank1, Far1, Farp1, Farp2, Fars2, Farsa, Farsb, Fas, Fasn, Fastk, Fastkd1, Fastkd2, Fastkd3, Fat1, Fat2, Fat4, Fau, Faxc, Fbf1, Fbh1, Fbl,
Fblim1, Fbll1, Fbln1, Fbln2, Fbln5, Fbln7, Fbn1, Fbn2, Fbrsl1, Fbxl12, Fbxl13, Fbxl14, Fbxl15, Fbxl16, Fbxl17, Fbxl18, Fbxl19, Fbxl2, Fbxl20, Fbxl3, Fbxl5, Fbxl6, Fbxl7, Fbxl8, Fbxl9,
Fbxo10, Fbxo11, Fbxo17, Fbxo2, Fbxo21, Fbxo22, Fbxo24, Fbxo25, Fbxo27, Fbxo28, Fbxo3, Fbxo30, Fbxo31, Fbxo32, Fbxo33, Fbxo34, Fbxo36, Fbxo38, Fbxo39, Fbxo41, Fbxo42, Fbxo43, Fbxo44, Fbxo45, Fbxo47,
Fbxo5, Fbxo6, Fbxo7, Fbxo8, Fbxo9, Fbxw10, Fbxw11, Fbxw17, Fbxw18, Fbxw2, Fbxw4, Fbxw5, Fbxw7, Fbxw8, Fbxw9, Fcf1, Fcgr3, Fcho1, Fcho2, Fchsd1, Fchsd2, Fcmr, Fcor, Fcrl1, Fcsk,
Fdft1, Fdps, Fdx1, Fdx2, Fdxacb1, Fdxr, Fem1a, Fem1b, Fen1, Fer, Fer1l4, Fer1l6, Ferd3l, Fermt1, Fermt2, Ferry3, Fetub, Fev, Fez1, Fez2, Fezf1, Fezf2, Ffar4, Fga, Fgd1,
Fgd3, Fgd4, Fgd6, Fgf1, Fgf10, Fgf11, Fgf12, Fgf13, Fgf15, Fgf18, Fgf2, Fgf20, Fgf22, Fgf4, Fgf5, Fgf8, Fgf9, Fgfr1, Fgfr1op2, Fgfr2, Fgfr3, Fgfr4, Fgfrl1, Fggy, Fgl2,
Fh1, Fhad1, Fhdc1, Fhip1a, Fhip1b, Fhip2b, Fhl1, Fhl2, Fhl3, Fhl4, Fhod1, Fhod3, Fibcd1, Fibp, Ficd, Fig4, Fign, Fignl1, Filip1, Filip1l, Fimp1, Fip1l1, Fis1, Fiz1, Fkbp10,
Fkbp11, Fkbp15, Fkbp1a, Fkbp1b, Fkbp2, Fkbp4, Fkbp5, Fkbp6, Fkbp7, Fkbp8, Fkbp9, Fkrp, Fktn, Flad1, Flcn, Flii, Flna, Flnc, Flot1, Flot2, Flrt2, Flrt3, Flt1, Flt3, Flt3l,
Flvcr1, Flvcr2, Flywch1, Flywch2, Fmc1, Fmn1, Fmn2, Fmnl1, Fmnl2, Fmnl3, Fmo2, Fmo5, Fmr1, Fn1, Fn3krp, Fnbp1, Fnbp1l, Fnbp4, Fndc1, Fndc11, Fndc3a, Fndc3b, Fndc4, Fndc7, Fnip1,
Fnip2, Fnta, Fntb, Focad, Folh1, Fos, Fosb, Fosl2, Foxa1, Foxa2, Foxa3, Foxb2, Foxc1, Foxc2, Foxd2, Foxe1, Foxf1, Foxf2, Foxg1, Foxj1, Foxj2, Foxj3, Foxk1, Foxk2, Foxl2,
Foxm1, Foxn2, Foxn3, Foxn4, Foxo3, Foxo4, Foxo6, Foxp1, Foxp2, Foxp4, Foxq1, Foxr1, Foxred1, Foxred2, Fpgs, Fpgt, Fra10ac1, Fras1, Frat1, Frem1, Frem2, Frem3, Frg1, Frg2f1, Frk,
Frmd4a, Frmd4b, Frmd5, Frmd6, Frmpd1, Frmpd4, Frrs1l, Frs2, Frs3, Fry, Fryl, Frzb, Fscn1, Fsd1, Fsd1l, Fst, Fstl1, Fstl3, Fstl5, Fth1, Ftl1, Fto, Ftsj1, Ftsj3, Fubp1,
Fubp3, Fuca1, Fuca2, Fundc1, Fuom, Furin, Fus, Fut1, Fut10, Fut8, Fuz, Fv1, Fxn, Fxr1, Fxr2, Fxyd5, Fxyd6, Fxyd7, Fyco1, Fyn, Fyttd1, Fzd1, Fzd10, Fzd2, Fzd3,
Fzd4, Fzd6, Fzd7, Fzd8, Fzd9, Fzr1, G2e3, G3bp1, G3bp2, G430095P16Rik, Gaa, Gab1, Gab2, Gabarap, Gabarapl2, Gabbr1, Gabbr2, Gabpa, Gabpb1, Gabpb2, Gabra1, Gabra2, Gabra4, Gabrb1, Gabrb2,
Gabrb3, Gabrd, Gabrg3, Gabrp, Gabrq, Gabrr1, Gad1, Gad2, Gadd45a, Gadd45b, Gadd45g, Gak, Gal, Gale, Galk1, Galk2, Galns, Galnt1, Galnt10, Galnt11, Galnt13, Galnt14, Galnt16, Galnt17, Galnt18,
Galnt2, Galnt3, Galnt4, Galnt6, Galnt7, Galr1, Galr2, Galr3, Galt, Gamt, Gan, Ganab, Ganc, Gap43, Gapdh, Gapvd1, Gar1, Garem1, Garem2, Garin5a, Garnl3, Garre1, Gars1, Gart, Gas1,
Gas2, Gas2l1, Gas2l3, Gas7, Gata1, Gata2, Gata3, Gata3os, Gata3un, Gata4, Gata5, Gatad1, Gatad2a, Gatad2b, Gatb, Gatc, Gatd1, Gatm, Gba2, Gbe1, Gbf1, Gbp4, Gbp9, Gbx1, Gbx2,
Gca, Gcat, Gcc1, Gcc2, Gcdh, Gcgr, Gch1, Gchfr, Gck, Gclm, Gcn1, Gcnt1, Gcnt2, Gcnt4, Gcnt7, Gcsam, Gcsh, Gda, Gdap1, Gdap2, Gde1, Gdf1, Gdf10, Gdf11, Gdf15,
Gdf6, Gdf7, Gdf9, Gdi1, Gdi2, Gdnf, Gdpd1, Gdpd2, Gdpd5, Gdpgp1, Gem, Gemin2, Gemin4, Gemin6, Gemin7, Gen1, Get1, Get4, Gfap, Gfer, Gfi1b, Gfm2, Gfod1, Gfpt1, Gfpt2,
Gfra1, Gfra2, Gfra3, Gfra4, Gfus, Gfy, Gga1, Gga2, Gga3, Ggact, Ggct, Ggcx, Ggh, Ggn, Ggnbp1, Ggnbp2, Ggps1, Ggt1, Ggt7, Ggta1, Ghdc, Ghitm, Ghr, Ghsr, Gid4,
Gid8, Gigyf2, Gimap9, Gimd1, Gin1, Ginm1, Gins1, Gins2, Gins3, Gins4, Gipc1, Gipc2, Gipc3, Git1, Git2, Gja3, Gja4, Gjb3, Gjb5, Gjb6, Gjc1, Gjd2, Gjd3, Gk, Gk5,
Gkap1, Gkn1, Gla, Glb1, Glb1l, Glcci1, Glce, Gldc, Gldn, Gle1, Glg1, Gli1, Gli2, Gli3, Glipr1l2, Glipr2, Glis1, Glis2, Glis3, Glmn, Glmp, Glod4, Glp1r, Glra1, Glrb,
Glrx2, Glrx3, Glrx5, Gls, Gls2, Glt1d1, Glt28d2, Glt6d2, Glt8d1, Glt8d2, Gltp, Glud1, Glul, Glyr1, Gm10190, Gm10295, Gm10300, Gm10306, Gm10308, Gm10406, Gm10447, Gm10549, Gm10577, Gm10644, Gm10699,
Gm10715, Gm10717, Gm10718, Gm10719, Gm10720, Gm10722, Gm10762, Gm10775, Gm10778, Gm10800, Gm10837, Gm10840, Gm10941, Gm10961, Gm11110, Gm11116, Gm11168, Gm11175, Gm11214, Gm1123, Gm11627, Gm11939, Gm12258, Gm12689, Gm12728,
Gm12888, Gm13889, Gm14190, Gm14305, Gm14401, Gm14410, Gm14548, Gm15217, Gm1587, Gm16253, Gm17019, Gm17387, Gm17535, Gm17606, Gm19345, Gm19426, Gm20390, Gm20431, Gm20441, Gm20449, Gm20503, Gm20517, Gm20547, Gm20695, Gm20715,
Gm20730, Gm21149, Gm21738, Gm21798, Gm21863, Gm21961, Gm21974, Gm21981, Gm21983, Gm21985, Gm21992, Gm2381, Gm26566, Gm266, Gm26620, Gm26920, Gm26938, Gm27021, Gm27029, Gm28036, Gm28044, Gm28047, Gm28051, Gm28308, Gm28539,
Gm28778, Gm2897, Gm29394, Gm29427, Gm2956, Gm29609, Gm2a, Gm3164, Gm3248, Gm3336, Gm3411, Gm3468, Gm3558, Gm3625, Gm37240, Gm37388, Gm37389, Gm3739, Gm37988, Gm4131, Gm42791, Gm42878, Gm42906, Gm42957, Gm43517,
Gm43552, Gm43720, Gm43738, Gm44503, Gm4792, Gm4847, Gm4861, Gm49342, Gm49486, Gm5089, Gm5113, Gm5134, Gm5141, Gm527, Gm5444, Gm5447, Gm5464, Gm5468, Gm5475, Gm5617, Gm5784, Gm6034, Gm6133, Gm6401, Gm6658,
Gm6871, Gm7008, Gm8108, Gm8206, Gm8237, Gm826, Gm8281, Gm9, Gm973, Gm9758, Gm9776, Gm9837, Gm9903, Gm9922, Gm9925, Gm9936, Gm9945, Gm9949, Gm9955, Gm9958, Gm9996, Gmcl1, Gmds, Gmeb1, Gmeb2,
Gmfg, Gmip, Gmnn, Gmppb, Gmpr, Gmpr2, Gna11, Gna12, Gna13, Gna14, Gna15, Gnai2, Gnai3, Gnal, Gnao1, Gnaq, Gnas, Gnat1, Gnaz, Gnb1, Gnb1l, Gnb2, Gnb4, Gne, Gng10,
Gng12, Gng13, Gng2, Gng4, Gng5, Gng7, Gng8, Gngt2, Gnl1, Gnl2, Gnl3, Gnmt, Gnpat, Gnpda1, Gnpnat1, Gnptab, Gnptg, Gns, Golga1, Golga2, Golga3, Golga4, Golga5, Golga7, Golgb1,
Golim4, Golm1, Golm2, Golph3, Golt1a, Golt1b, Gon4l, Gon7, Gopc, Gorab, Gorasp2, Gosr2, Got1, Got2, Gp1bb, Gpaa1, Gpalpp1, Gpam, Gpank1, Gpat2, Gpat3, Gpatch1, Gpatch11, Gpatch2, Gpatch3,
Gpatch4, Gpatch8, Gpbp1, Gpbp1l1, Gpc1, Gpc2, Gpc4, Gpc5, Gpc6, Gpcpd1, Gpd1l, Gpd2, Gper1, Gphn, Gphr, Gpi1, Gpld1, Gpn1, Gpn2, Gpn3, Gpr101, Gpr107, Gpr108, Gpr12, Gpr132,
Gpr135, Gpr137, Gpr137b, Gpr137c, Gpr139, Gpr143, Gpr146, Gpr149, Gpr153, Gpr155, Gpr156, Gpr157, Gpr158, Gpr160, Gpr162, Gpr176, Gpr180, Gpr183, Gpr19, Gpr25, Gpr26, Gpr27, Gpr3, Gpr37, Gpr4,
Gpr45, Gpr50, Gpr55, Gpr6, Gpr61, Gpr63, Gpr68, Gpr75, Gpr83, Gpr85, Gprasp1, Gprasp2, Gprasp3, Gprc5a, Gprc5c, Gprin1, Gprin3, Gps1, Gps2, Gpsm1, Gpsm2, Gpt2, Gpx1, Gpx3, Gpx4,
Gpx7, Gpx8, Gramd1a, Gramd1b, Gramd1c, Gramd2a, Gramd4, Grb10, Grb14, Grb2, Grcc10, Greb1, Greb1l, Grem1, Grem2, Grhl1, Grhl2, Grhpr, Gria2, Grid1, Grid2, Grid2ip, Grik2, Grik3, Grik4,
Grin1, Grin2a, Grin2b, Grin2c, Grin2d, Grin3a, Grina, Grip1, Grk2, Grk3, Grk4, Grk5, Grk6, Grm1, Grm2, Grm3, Grm4, Grm6, Grm8, Grn, Grp, Grpel1, Grpel2, Grsf1, Grtp1,
Grwd1, Gsap, Gscdt, Gsdmd, Gsdme, Gse1, Gsg1l, Gsg1l2, Gsk3a, Gsk3b, Gskip, Gsn, Gspt1, Gspt2, Gss, Gsta3, Gstcd, Gstk1, Gstm1, Gstm3, Gstm4, Gstm5, Gstm6, Gstm7, Gsto1,
Gsto2, Gstp1, Gstt1, Gstt3, Gstz1, Gsx1, Gtf2a1, Gtf2a1l, Gtf2a2, Gtf2b, Gtf2e1, Gtf2e2, Gtf2f1, Gtf2f2, Gtf2h1, Gtf2h2, Gtf2h3, Gtf2h5, Gtf2i, Gtf2ird1, Gtf2ird2, Gtf3a, Gtf3c1, Gtf3c2, Gtf3c3,
Gtf3c4, Gtf3c5, Gtf3c6, Gtpbp10, Gtpbp2, Gtpbp3, Gtpbp4, Gtpbp6, Gtpbp8, Guca1b, Gucd1, Gucy1a1, Gucy1a2, Gucy1b1, Guf1, Guk1, Gulp1, Gusb, Gxylt1, Gxylt2, Gyg1, Gypa, Gypc, Gys1, Gzf1,
Gzmc, Gzmk, H13, H1f0, H1f10, H1f2, H1f4, H1f5, H1f9, H2-Eb2, H2-K1, H2-M10.1, H2-M5, H2-Q10, H2-Q2, H2-T22, H2-T25, H2-T5, H2ac1, H2ac11, H2ac12, H2ac13, H2ac15, H2ac18, H2ac20,
H2ac22, H2ac23, H2ac25, H2ac4, H2ac6, H2ac7, H2ac8, H2aj, H2ax, H2az1, H2az2, H2bc1, H2bc12, H2bc14, H2bc18, H2bc21, H2bc22, H2bc3, H2bc4, H2bc7, H2bc9, H3-3a, H3c1, H3c2, H4c1,
H60b, H6pd, Habp2, Hacd1, Hacd2, Hacd4, Hace1, Hacl1, Hacl2, Hadha, Hadhb, Hagh, Haghl, Hand1, Hand2, Hap1, Hapln1, Hapln2, Hapln3, Hapln4, Harbi1, Hars1, Hars2, Has2, Has3,
Haspin, Hat1, Haus2, Haus3, Haus4, Haus5, Haus8, Hax1, Hba-x, Hbegf, Hbp1, Hbq1a, Hbq1b, Hccs, Hcfc1r1, Hcfc2, Hcn1, Hcn2, Hcn3, Hcn4, Hcrtr1, Hcrtr2, Hdac1, Hdac10, Hdac11,
Hdac4, Hdac6, Hdac7, Hdac8, Hddc3, Hdgf, Hdgfl2, Hdgfl3, Hdhd2, Hdhd3, Hdhd5, Hdlbp, Hdx, Heatr1, Heatr3, Heatr5a, Heatr5b, Heatr6, Heca, Hectd1, Hectd2, Hectd4, Hecw2, Heg1, Helb,
Hells, Helq, Helt, Helz, Helz2, Hemk1, Hemk2, Henmt1, Hepacam, Hephl1, Herc1, Herc2, Herc3, Herpud1, Hes1, Hes2, Hes5, Hes6, Hes7, Hexa, Hexd, Hexim1, Hexim2, Hey2, Heyl,
Hfe, Hfm1, Hgf, Hgs, Hgsnat, Hhat, Hhex, Hhip, Hibadh, Hibch, Hic1, Hic2, Hid1, Hif1a, Hif1an, Hif3a, Higd2a, Hilpda, Hinfp, Hint1, Hint2, Hint3, Hip1, Hip1r, Hipk1,
Hipk2, Hipk3, Hira, Hirip3, Hist1h2ap, Hivep1, Hivep2, Hivep3, Hjurp, Hk1, Hk2, Hlcs, Hlf, Hltf, Hlx, Hmbox1, Hmces, Hmcn1, Hmcn2, Hmg20a, Hmg20b, Hmga1, Hmga2, Hmgb1, Hmgb2,
Hmgb3, Hmgcl, Hmgcll1, Hmgcr, Hmgcs1, Hmgn1, Hmgn2, Hmgn3, Hmgxb3, Hmgxb4, Hmmr, Hmox1, Hmox2, Hmx1, Hmx2, Hmx3, Hnf1b, Hnrnpa0, Hnrnpa1, Hnrnpa2b1, Hnrnpab, Hnrnpc, Hnrnpd, Hnrnpdl, Hnrnpf,
Hnrnph1, Hnrnph2, Hnrnph3, Hnrnpk, Hnrnpl, Hnrnpll, Hnrnpm, Hnrnpr, Hnrnpu, Hoatz, Homer1, Homer2, Homer3, Homez, Hook1, Hook2, Hook3, Hopx, Hormad1, Hormad2, Hoxa1, Hoxa10, Hoxa11, Hoxa2, Hoxa3,
Hoxa4, Hoxa6, Hoxa7, Hoxb1, Hoxb13, Hoxb2, Hoxb3, Hoxb4, Hoxb6, Hoxb7, Hoxb8, Hoxc10, Hoxc12, Hoxc13, Hoxc4, Hoxc5, Hoxc8, Hoxc9, Hoxd10, Hoxd12, Hoxd13, Hoxd3, Hoxd4, Hoxd8, Hp1bp3,
Hpca, Hpcal4, Hpdl, Hpf1, Hpgd, Hpn, Hprt1, Hps1, Hps3, Hps4, Hps5, Hpse, Hr, Hras, Hrh1, Hrh3, Hrk, Hs1bp3, Hs2st1, Hs3st1, Hs3st4, Hs3st5, Hs3st6, Hs6st1, Hs6st2,
Hs6st3, Hsbp1, Hscb, Hsd11b2, Hsd17b11, Hsd17b14, Hsd17b4, Hsd17b7, Hsd17b8, Hsd3b6, Hsdl1, Hsdl2, Hsf1, Hsf2, Hsf2bp, Hsf4, Hsf5, Hsh2d, Hsp90aa1, Hsp90ab1, Hsp90b1, Hspa12a, Hspa12b, Hspa13, Hspa14,
Hspa1b, Hspa1l, Hspa2, Hspa4, Hspa4l, Hspa5, Hspa8, Hspa9, Hspb1, Hspb2, Hspb3, Hspb6, Hspb8, Hspb9, Hspbap1, Hspd1, Hspe1, Hspg2, Hsph1, Htatip2, Htatsf1, Htr1a, Htr1b, Htr1d, Htr1f,
Htr2c, Htr4, Htr5b, Htr6, Htr7, Htra2, Htra3, Htra4, Hunk, Hus1, Huwe1, Hyal1, Hyal2, Hyal3, Hycc1, Hydin, Hyi, Hykk, Hyls1, Hyou1, Hypk, Iars1, Iba57, Ibtk, Ica1,
Ica1l, Icam1, Icam5, Ice1, Ice2, Icmt, Icosl, Id1, Id2, Id3, Id4, Idh1, Idh2, Idh3a, Idh3b, Idh3g, Idi1, Idnk, Ido1, Ido2, Ids, Idua, Ier3ip1, Ier5l, Iffo1,
Iffo2, Ifi30, Ifih1, Ifit2, Ifitm10, Ifitm3, Ifitm7, Ifna2, Ifnar1, Ifnar2, Ifngr1, Ifngr2, Ifnl2, Ifnlr1, Ifrd1, Ifrd2, Ift122, Ift140, Ift172, Ift20, Ift22, Ift25, Ift38, Ift46, Ift52,
Ift54, Ift56, Ift57, Ift70a2, Ift80, Ift81, Ift88, Iftap, Igdcc3, Igf1, Igf1r, Igf2, Igf2bp1, Igf2bp2, Igf2bp3, Igfbp2, Igfbp3, Igfbp4, Igfbp5, Igfbp6, Igfbp7, Igfbpl1, Igfn1, Ighd, Ighmbp2,
Ighv1-31, Ighv1-5, Ighv1-67, Ighv3-3, Igkv4-72, Igkv8-30, Igsf10, Igsf11, Igsf21, Igsf23, Igsf3, Igsf8, Igsf9, Igsf9b, Igtp, Ihh, Ikbip, Ikbkb, Ikbkg, Ikzf2, Ikzf3, Ikzf4, Ikzf5, Il10, Il10ra,
Il10rb, Il11ra1, Il12b, Il12rb2, Il13ra1, Il15ra, Il16, Il17c, Il17d, Il17rb, Il17rc, Il17rd, Il17re, Il18r1, Il19, Il1r1, Il1r2, Il1rap, Il1rapl2, Il1rl2, Il1rn, Il20ra, Il21r, Il27ra, Il31,
Il3ra, Il4i1, Il4ra, Il6, Il6ra, Il6st, Il7, Ildr1, Ildr2, Ilf2, Ilf3, Ilk, Ilkap, Immp1l, Immp2l, Immt, Imp4, Impa1, Impa2, Impdh1, Impdh2, Ina, Inafm1, Inafm2, Inava,
Inca1, Incenp, Inf2, Ing1, Ing2, Ing3, Ing5, Inha, Inhba, Inhbb, Inhbc, Inhca, Inka1, Inka2, Ino80, Ino80b, Ino80c, Ino80d, Ino80e, Inpp1, Inpp4a, Inpp4b, Inpp5a, Inpp5b, Inpp5e,
Inpp5f, Inpp5k, Inppl1, Insc, Insig1, Insig2, Insm1, Insm2, Insr, Insrr, Insyn1, Insyn2a, Ints1, Ints10, Ints11, Ints12, Ints13, Ints14, Ints2, Ints3, Ints5, Ints6, Ints7, Ints8, Ints9,
Intu, Invs, Ip6k1, Ip6k2, Ipmk, Ipo11, Ipo13, Ipo4, Ipo5, Ipo7, Ipo8, Ipo9, Ipp, Ippk, Iqank1, Iqcb1, Iqcc, Iqce, Iqcf3, Iqcg, Iqch, Iqck, Iqcm, Iqgap1, Iqgap2,
Iqgap3, Iqsec1, Iqsec2, Iqsec3, Iqub, Irak1, Irak1bp1, Irak2, Irak3, Irak4, Irf1, Irf2, Irf2bp1, Irf2bp2, Irf3, Irf5, Irf6, Irf8, Irf9, Irgm1, Irgm2, Irgq, Irs1, Irs2, Irs4,
Irx1, Irx2, Irx3, Irx4, Irx5, Irx6, Isca1, Isca2, Iscu, Isg20l2, Isl1, Isl2, Islr2, Ism1, Ism2, Isoc1, Isoc2a, Ist1, Isy1, Isyna1, Itch, Itfg2, Itga11, Itga2, Itga2b,
Itga3, Itga4, Itga8, Itga9, Itgad, Itgav, Itgb1, Itgb1bp1, Itgb3, Itgb3bp, Itgb4, Itgb5, Itgb8, Itgbl1, Itih5, Itln1, Itm2b, Itm2c, Itpa, Itpk1, Itpka, Itpkc, Itpr1, Itpr2, Itpr3,
Itprid2, Itprip, Itpripl1, Itpripl2, Itsn1, Itsn2, Ivd, Ivns1abp, Izumo1, Izumo2, Izumo4, Jade1, Jade2, Jade3, Jag1, Jag2, Jak1, Jak2, Jak3, Jakmip1, Jakmip3, Jam2, Jarid2, Jazf1, Jdp2,
Jhy, Jkamp, Jmjd1c, Jmjd4, Jmjd6, Jmjd7, Jmjd8, Jmy, Josd1, Josd2, Jph1, Jph3, Jpt1, Jpt2, Jrk, Jrkl, Jsrp1, Jtb, Jun, Junb, Jup, Kalrn, Kank1, Kank2, Kank4,
Kansl1, Kansl1l, Kansl2, Kansl3, Kap, Kars1, Kat14, Kat2a, Kat2b, Kat5, Kat6a, Kat6b, Kat7, Kat8, Katna1, Katnal1, Katnal2, Katnbl1, Katnip, Kazald1, Kazn, Kbtbd11, Kbtbd12, Kbtbd2, Kbtbd3,
Kbtbd4, Kbtbd6, Kbtbd7, Kbtbd8, Kcmf1, Kcna1, Kcna2, Kcna4, Kcna6, Kcna7, Kcnab1, Kcnab2, Kcnab3, Kcnb1, Kcnb2, Kcnc1, Kcnc2, Kcnc3, Kcnc4, Kcnd2, Kcnd3, Kcne3, Kcng1, Kcng2, Kcng3,
Kcnh1, Kcnh2, Kcnh3, Kcnh4, Kcnh5, Kcnh6, Kcnh7, Kcnh8, Kcnip1, Kcnip2, Kcnip3, Kcnip4, Kcnj10, Kcnj11, Kcnj12, Kcnj2, Kcnj3, Kcnj4, Kcnj5, Kcnj6, Kcnj8, Kcnk10, Kcnk12, Kcnk15, Kcnk16,
Kcnk2, Kcnk5, Kcnk6, Kcnk9, Kcnma1, Kcnmb4, Kcnn2, Kcnn3, Kcnq1, Kcnq2, Kcnq3, Kcnq4, Kcnq5, Kcns1, Kcns2, Kcns3, Kcnt1, Kcnt2, Kcnv1, Kcp, Kctd1, Kctd10, Kctd12, Kctd13, Kctd15,
Kctd17, Kctd18, Kctd19, Kctd2, Kctd20, Kctd21, Kctd3, Kctd6, Kctd7, Kctd9, Kdelr1, Kdelr3, Kdf1, Kdg4, Kdm1a, Kdm2b, Kdm3a, Kdm3b, Kdm4a, Kdm4b, Kdm4d, Kdm5a, Kdm5b, Kdm6a, Kdm7a,
Kdsr, Keap1, Khdc4, Khdrbs1, Khdrbs2, Khdrbs3, Khk, Khnyn, Khsrp, Kiaa0100, Kiaa0895, Kiaa1522, Kidins220, Kif11, Kif12, Kif13a, Kif13b, Kif15, Kif16b, Kif17, Kif18a, Kif18b, Kif19a, Kif1a, Kif1b,
Kif1c, Kif20a, Kif20b, Kif21a, Kif21b, Kif22, Kif24, Kif26a, Kif26b, Kif2a, Kif3a, Kif3b, Kif5c, Kif7, Kif9, Kifbp, Kifc1, Kifc2, Kifc3, Kifc5b, Kin, Kirrel1, Kirrel2, Kirrel3, Kiss1,
Kiss1r, Kit, Kitl, Kiz, Klc1, Klc2, Klc3, Klc4, Klf10, Klf11, Klf13, Klf15, Klf16, Klf2, Klf3, Klf4, Klf7, Klf8, Klf9, Klhdc1, Klhdc10, Klhdc2, Klhdc3, Klhdc4, Klhdc8b,
Klhl10, Klhl11, Klhl12, Klhl14, Klhl15, Klhl17, Klhl18, Klhl2, Klhl20, Klhl21, Klhl22, Klhl25, Klhl26, Klhl28, Klhl29, Klhl31, Klhl32, Klhl34, Klhl35, Klhl36, Klhl42, Klhl7, Klhl9, Klk1b1, Klk1b26,
Klk1b9, Klk8, Klra17, Klrb1b, Klrg2, Kmo, Kmt2a, Kmt2b, Kmt2d, Kmt2e, Kmt5a, Kmt5b, Kmt5c, Kndc1, Knop1, Knstrn, Kntc1, Kpna1, Kpna2, Kpna3, Kpna4, Kpna6, Kpna7, Kpnb1, Kptn,
Krabd3, Kras, Krcc1, Kremen1, Kremen2, Kri1, Krit1, Krr1, Krt13, Krt18, Krt222, Krt24, Krt33a, Krt4, Krt75, Krt8, Krtap10-21, Krtap12-21, Krtap14, Krtap15-1, Krtap16-3, Krtap19-3, Krtap28-13, Krtap4-2, Krtap5-2,
Krtap5-3, Krtcap2, Krtcap3, Ksr1, Ksr2, Ktn1, Kxd1, Kyat1, Kyat3, L1cam, L1td1, L2hgdh, L3hypdh, L3mbtl1, L3mbtl3, Lacc1, Lactb2, Lad1, Lag3, Lair1, Lama1, Lama2, Lama3, Lama5, Lamb2,
Lamb3, Lamc1, Lamc2, Lamc3, Lamp2, Lamp5, Lamtor1, Lamtor2, Lamtor3, Lamtor4, Lamtor5, Lancl1, Lancl2, Lap3, Large1, Large2, Larp1, Larp1b, Larp4, Larp4b, Larp6, Larp7, Lars2, Las1l, Lasp1,
Lat, Lats1, Lats2, Layn, Lbh, Lbhd1, Lbhd2, Lbr, Lbx1, Lbx2, Lca5, Lck, Lclat1, Lcmt2, Lcor, Lcorl, Lcp1, Ldah, Ldb1, Ldb3, Ldha, Ldhb, Ldhd, Ldlr, Ldlrad3,
Ldlrad4, Ldlrap1, Lef1, Lefty1, Lefty2, Lekr1, Lemd1, Lemd2, Lemd3, Leng1, Leng8, Leo1, Lep, Lepr, Leprotl1, Letm2, Letmd1, Lfng, Lgals1, Lgals2, Lgals3, Lgals4, Lgals8, Lgals9, Lgalsl,
Lgi1, Lgi3, Lgmn, Lgr4, Lgr5, Lgr6, Lhb, Lhfpl2, Lhfpl4, Lhfpl5, Lhfpl6, Lhfpl7, Lhpp, Lhx1, Lhx2, Lhx3, Lhx4, Lhx6, Lhx9, Lias, Liat1, Lif, Lifr, Lig1, Lig4,
Lima1, Limch1, Limd1, Limd2, Limk1, Limk2, Lims1, Lims2, Lin28a, Lin52, Lin54, Lin7b, Lin7c, Lin9, Lingo1, Lingo2, Lingo3, Lins1, Lipe, Lipg, Liph, Lipn, Lipo3, Lipt1, Lipt2,
Litaf, Lix1l, Llgl1, Llgl2, Llph, Lman2l, Lmbr1, Lmbr1l, Lmbrd1, Lmbrd2, Lmf1, Lmf2, Lmln, Lmna, Lmnb1, Lmnb2, Lmo1, Lmo2, Lmo3, Lmo4, Lmo7, Lmod2, Lmod3, Lmtk2, Lmtk3,
Lmx1a, Lnpep, Lnpk, Lnx1, Lnx2, Lonp1, Lonrf1, Lonrf2, Lonrf3, Loxl1, Loxl3, Loxl4, Lpar1, Lpar2, Lpcat1, Lpcat2, Lpcat3, Lpcat4, Lpgat1, Lpin2, Lpin3, Lpl, Lpo, Lpp, Lrat,
Lratd1, Lrba, Lrch1, Lrch2, Lrch3, Lrch4, Lrcol1, Lrfn1, Lrfn2, Lrfn3, Lrfn4, Lrfn5, Lrg1, Lrguk, Lrif1, Lrig1, Lrig2, Lrit3, Lrmda, Lrp1, Lrp10, Lrp11, Lrp12, Lrp1b, Lrp2,
Lrp2bp, Lrp3, Lrp5, Lrp6, Lrp8, Lrpap1, Lrpprc, Lrr1, Lrrc1, Lrrc10b, Lrrc14, Lrrc15, Lrrc17, Lrrc2, Lrrc24, Lrrc27, Lrrc28, Lrrc3, Lrrc36, Lrrc37, Lrrc37a, Lrrc3b, Lrrc4, Lrrc40, Lrrc41,
Lrrc42, Lrrc45, Lrrc46, Lrrc47, Lrrc49, Lrrc4b, Lrrc4c, Lrrc51, Lrrc56, Lrrc57, Lrrc58, Lrrc59, Lrrc61, Lrrc63, Lrrc7, Lrrc72, Lrrc73, Lrrc75a, Lrrc75b, Lrrc8a, Lrrc8b, Lrrc8c, Lrrc8d, Lrrc8e, Lrrc9,
Lrrcc1, Lrrd1, Lrrfip1, Lrrfip2, Lrriq1, Lrriq3, Lrriq4, Lrrk1, Lrrk2, Lrrn1, Lrrtm1, Lrrtm3, Lrsam1, Lrtm2, Lrwd1, Lsamp, Lsg1, Lsm1, Lsm11, Lsm12, Lsm14a, Lsm14b, Lsm2, Lsm3, Lsm4,
Lsm5, Lsm6, Lsm7, Lsm8, Lsr, Lss, Lta4h, Ltb, Ltb4r2, Ltbp1, Ltbp2, Ltbp4, Ltbr, Ltk, Ltn1, LTO1, Ltv1, Luc7l, Luc7l2, Luc7l3, Lum, Lurap1l, Luzp1, Luzp2, Lvrn,
Lxn, Ly6e, Ly6g, Ly6h, Ly6k, Ly75, Ly96, Lyar, Lyl1, Lyn, Lypd1, Lypd6, Lypd6b, Lypla1, Lypla2, Lyrm1, Lyrm2, Lyrm4, Lyrm9, Lyset, Lysmd1, Lysmd2, Lysmd3, Lysmd4, Lyst,
Lyve1, Lyzl4, Lzic, Lztfl1, Lztr1, Lzts1, Lzts2, M6pr, Mab21l2, Macf1, Macir, Maco1, Macrod1, Macrod2, Macroh2a1, Macroh2a2, Mad1l1, Mad2l1, Mad2l2, Madd, Maea, Maf, Maf1, Mafa, Mafb,
Maff, Mafk, Mageb3, Maged1, Magee2, Magi1, Magi2, Magi3, Magoh, Magohb, Magt1, Maip1, Mak, Mak16, Mal, Mall, Malsu1, Malt1, Mamdc2, Mamdc4, Maml1, Maml3, Mamld1, Mamstr, Man1a,
Man1a2, Man1b1, Man1c1, Man2a1, Man2a2, Man2b1, Man2b2, Man2c1, Manba, Manbal, Maneal, Manf, Mansc1, Mansc4, Maoa, Map1a, Map1b, Map1lc3a, Map1lc3b, Map2, Map2k2, Map2k3, Map2k4, Map2k5, Map2k6,
Map2k7, Map3k1, Map3k10, Map3k11, Map3k12, Map3k14, Map3k15, Map3k2, Map3k20, Map3k3, Map3k4, Map3k5, Map3k6, Map3k7, Map3k8, Map3k9, Map4, Map4k2, Map4k3, Map4k4, Map4k5, Map6, Map6d1, Map7, Map7d1,
Map7d2, Map9, Mapda, Mapk1, Mapk11, Mapk12, Mapk13, Mapk14, Mapk1ip1, Mapk1ip1l, Mapk3, Mapk4, Mapk6, Mapk7, Mapk8, Mapk8ip1, Mapk8ip2, Mapk8ip3, Mapk9, Mapkap1, Mapkapk2, Mapkapk3, Mapkapk5, Mapkbp1, Mapre1,
Mapre2, Mapre3, Mapt, Marchf1, Marchf10, Marchf11, Marchf2, Marchf3, Marchf4, Marchf5, Marchf6, Marchf7, Marchf8, Marcks, Marcksl1, Mark1, Mark2, Mark3, Mark4, Mars1, Mars2, Marveld2, Marveld3, Mas1, Maskbp3,
Mast1, Mast2, Mast3, Mast4, Mastl, Mat1a, Mat2a, Mat2b, Matcap1, Matk, Matn3, Matn4, Matr3, Mau2, Mavs, Max, Mb21d2, Mbd2, Mbd3, Mbd4, Mbd5, Mbd6, Mblac2, Mbnl1, Mbnl2,
Mbnl3, Mboat1, Mboat2, Mboat7, Mbp, Mbtd1, Mbtps1, Mc3r, Mc5r, Mcam, Mcat, Mcc, Mccc1, Mcee, Mcf2l, Mcfd2, Mcidas, Mcl1, Mcm10, Mcm3, Mcm3ap, Mcm4, Mcm6, Mcm7, Mcm8,
Mcoln1, Mcoln2, Mcoln3, Mcph1, Mcrip1, Mcrip2, Mcrs1, Mctp1, Mcts2, Mcu, Mcub, Mcur1, Mdc1, Mdfi, Mdfic, Mdfic2, Mdga1, Mdga2, Mdh1, Mdh1b, Mdh2, Mdk, Mdm2, Mdm4, Mdn1,
Mdp1, Me1, Me2, Me3, Mea1, Meaf6, Meak7, Mecom, Mecr, Med1, Med12, Med12l, Med13, Med13l, Med14, Med15, Med16, Med17, Med18, Med19, Med20, Med21, Med22, Med25, Med26,
Med27, Med28, Med29, Med30, Med31, Med4, Med6, Med7, Med8, Medag, Mef2a, Mef2b, Mef2c, Mef2d, Megf10, Megf11, Megf6, Megf8, Megf9, Mei1, Mei4, Meig1, Meikin, Meiob, Meioc,
Meiosin, Meis1, Meis2, Meis3, Memo1, Men1, Meox1, Mepce, Mertk, Mesd, Mest, Met, Metap1, Metap1d, Metap2, Metrn, Metrnl, Mettl1, Mettl13, Mettl14, Mettl15, Mettl16, Mettl17, Mettl18, Mettl2,
Mettl21a, Mettl22, Mettl23, Mettl25, Mettl25b, Mettl26, Mettl27, Mettl28, Mettl3, Mettl4, Mettl5, Mettl6, Mettl8, Mettl9, Mex3a, Mex3b, Mex3c, Mex3d, Mfap1a, Mfap1b, Mfap2, Mfap3, Mfap3l, Mfap5, Mff,
Mfge8, Mfhas1, Mfn1, Mfn2, Mfsd1, Mfsd11, Mfsd12, Mfsd2a, Mfsd2b, Mfsd6, Mfsd6l, Mfsd8, Mga, Mgarp, Mgat1, Mgat2, Mgat3, Mgat4a, Mgat4b, Mgat4d, Mgat4e, Mgat5, Mgat5b, Mgll, Mgme1
